# positive regulation of natural killer cell cytokine production

Organism: Canis lupus familiaris
Source: Gene Ontology annotations
Aspect: biological process
Evidence codes: IEA electronic annotation

Any process that activates or increases the frequency, rate, or extent of natural killer cell cytokine production.

Genes annotated directly (1):
- CD226 (CD226 molecule): involved in, IEA

Identifier: GO:0002729
Synonyms: positive regulation of NK cell cytokine production; up regulation of natural killer cell cytokine production; up-regulation of natural killer cell cytokine production; upregulation of natural killer cell cytokine production
Parent terms: is a positive regulation of natural killer cell mediated immunity; is a positive regulation of cytokine production involved in immune response; is a regulation of natural killer cell cytokine production
Regulates: positively regulates natural killer cell cytokine production
